Organism: Homo sapiens
Source: Enrichr library Rummagene signatures
Set type: gene sets mined from supplementary tables of open-access papers
Resource: https://rummagene.com/

Labelled up (86):
IGBP1, RPS13, RPS20, PLCB2, RPL17, IKBKB, ALDH9A1, PSME1, RPS28, RPLP2, GNA12, RNF103-CHMP3, RARS1, EML4, CUL4B, SLC44A1, PIP5K1C, VDAC1, RAC1, GIT2, IGBP1C, RPL13, RPL14, VARS1, RPS12,
HSP90B2P, ATP5ME, SARS1, NME1, UQCRHL, UQCRH, RPL22, RPS3, H2AZ2, CANX, PLXNB2, SNRPD1, ENO2, ZMPSTE24, HSP90B1, NACA, RRM1, RPS15A, PSMB9, POLR2E, ACTL6A, PHGDH, ADRM1, ITGA4, PSMB10,
PIP4K2B, HPRT1, CHMP3, CASP1, ACTC1, TRPV2, GFPT1, ASS1, PIP4K2A, RBMX, DCTPP1, L1CAM, IGF1R, KYNU, DCTN2, RPS9, RAF1, FDPS, DDX3X, ACACA, PSMA4, RPL19, RAB2A, RELA, RPL27,
MYL4, MGLL, RPL18A, PPIF, STAT3, ATP6V1G1, RPL10A, NRAS, PSMA7, PDCD4, SF3A1

Gene list: PMC8724304-Table 6.xlsx-Up Pathway2Protein-Gene Name
Study: PMC8724304
